Gene set: RNA-binding domain, S1
Species: Homo sapiens
Database: Enrichr library InterPro Domains 2019
Set type: genes whose proteins contain a domain or belong to a family
Resource: https://www.ebi.ac.uk/interpro/

Genes (9):
- DHX8 (DEAH-box helicase 8)
- EIF2S1 (eukaryotic translation initiation factor 2 subunit alpha)
- EXOSC1 (exosome component 1)
- PDCD11 (programmed cell death 11)
- PNPT1 (polyribonucleotide nucleotidyltransferase 1)
- POLR2G (RNA polymerase II subunit G)
- SRBD1 (S1 RNA binding domain 1)
- SUPT6H (SPT6 homolog, histone chaperone and transcription elongation factor)
- ZCCHC17 (zinc finger CCHC-type containing 17)
